Gene list: Familial periodic paralysis
Species: Homo sapiens
Database: Enrichr library Rare Diseases AutoRIF ARCHS4 Predictions
Set type: genes associated with a disease
Resource: https://amp.pharm.mssm.edu/geneshot/

Genes (200):
ABLIM2, ABR, ACO2, ACTN2, ADSS1, AK5, ALDH2, ALPK3, AMPD1, ANKRD23, APOBEC2, ARHGEF10L, ASB10, ATP1A2, ATP1A3, ATP2A1, ATP2A2, ATP2B2, B3GAT1, BIN1, BSN, C10orf71, CA3, CACNB1, CADM3,
CAMK2A, CAMK2B, CAMTA2, CAND2, CARNS1, CASQ1, CBX7, CH17-472G23.4, CHN1, CKM, CKMT2, CLCN4, CLIC5, CMYA5, COBL, COQ8A, CORO6, COX6A2, CPLX2, CRY2, CSRP3, DCAF6, DDN, DHRS7C, DLG4,
DNAJB2, DNM1, DUSP3, ENO3, EPB41L1, EPB41L3, FAIM2, FBP2, FBXL16, FBXO40, FHL1, FITM1, FXYD1, FYCO1, GABARAPL1, GABBR1, GAS7, GNAO1, GPD1L, GPRC5B, GRIN1, HHATL, HJV, HSPB8, IDS,
JPH2, KCNA2, KCNJ9, KCNT1, KIAA0513, KIF1C, KIF5A, KLHL38, KLHL41, LDB3, LDHD, LGI3, LMOD2, LRRC14B, LRRC2, LYNX1, MAOB, MAP1A, MAP4, MAPRE3, MB, MCF2L, MTURN, MYADML2, MYBPC1,
MYBPC2, MYF6, MYLK2, MYO18A, MYOM1, MYOM2, MYOM3, MYORG, MYOT, MYOZ1, MYPN, NCDN, NCS1, NDRG2, NDRG4, NEURL1, NRAP, NT5C1A, OBSCN, OGDH, OPTN, PACSIN1, PADI2, PDE4DIP, PDLIM3,
PEBP4, PERM1, PGAM2, PHYHIP, PINK1, PLPP7, PPFIA4, PPP1R3A, PPP1R3C, PRKACA, PSD, PYGM, RAP1GAP, RBFOX1, RP11-766F14.2, RP5-1187M17.10, RPH3A, RPL3L, RTN2, RUNDC3A, SCN1B, SCN2B, SEMA6C, SGCA, SHISA4,
SLC12A5, SLC17A7, SLC1A2, SLC22A17, SLC25A23, SLC25A4, SLC6A17, SLN, SMCO1, SMTNL1, SMTNL2, SMYD1, SNAP25, SNTA1, SPEG, SPTBN4, SRL, STAC3, STX1B, STYXL2, SV2B, SVIL, SYN1, SYN2, SYNM,
SYNPO, SYNPO2L, SYP, SYPL2, TACC2, TCAP, TCEA3, TEF, THRA, TMEM38A, TMOD4, TMT1A, TNNC1, TNNI2, TNNT3, TOLLIP, TOM1L2, TP53INP2, TPPP, TRDN, TRIM54, TXLNB, UNC45B, XIRP2, ZBTB47
